Louping ill virus (strain Norway): curated Gene Ontology annotations
Source: UniProt-GOA
Evidence codes: ISS sequence or structural similarity

host cell endoplasmic reticulum membrane (cellular component, GO:0044167)
- P35766 (Genome polyprotein): located in, ISS
